Slx1-Slx4 complex
Homo sapiens, Gene Ontology annotations

A heterodimeric protein complex that possesses an endonuclease activity that specifically cleaves certain types of branched DNA structures; because such structures often form during the replication ribosomal DNA (rDNA) repeats, the complex plays a role in the maintenance of rDNA. The subunits are known as Slx1 and Slx 4 in budding and fission yeasts, and are conserved in eukaryotes.

Identifier: GO:0033557
Parent terms: is a nuclear protein-containing complex; part of nuclear chromosome
Aspect: cellular component
Evidence codes: IBA biological aspect of ancestor; IDA direct assay; IEA electronic annotation; IPI physical interaction; TAS traceable author statement

Genes annotated directly (2):
- SLX1A (structure-specific endonuclease subunit SLX1A): part of, IDA PMID:19595721; IDA PMID:19596235; IDA PMID:19596236; IPI PMID:19596236; 3 more
- SLX4 (SLX4 structure-specific endonuclease subunit): part of, IDA PMID:19595721; IDA PMID:19596235; IDA PMID:19596236; IPI PMID:19596236; 3 more
